# Pou4f2 (POU domain, class 4, transcription factor 2)

Organism: Mus musculus
Source: DoRothEA
Confidence scale: A (highest, curated) to E (lowest, predicted from motifs or co-expression)

Confidence C, positive mode of regulation (28):
- Cntn5 (contactin 5)
- Sorbs2 (sorbin and SH3 domain containing 2)
- Kcnip4 (Kv channel interacting protein 4)
- Ncoa1 (nuclear receptor coactivator 1)
- Zfp385b (zinc finger protein 385B)
- Stard13 (StAR related lipid transfer domain containing 13)
- Cubn (cubilin)
- Inpp4b (inositol polyphosphate-4-phosphatase, type II)
- Itsn1 (intersectin 1 (SH3 domain protein 1A))
- Rabgap1l (RAB GTPase activating protein 1-like)
- Robo1 (roundabout guidance receptor 1)
- Ctnnd2 (catenin delta 2)
- Arhgap15 (Rho GTPase activating protein 15)
- Spidr (scaffolding protein involved in DNA repair)
- Syne1 (spectrin repeat containing, nuclear envelope 1)
- Fam13a (family with sequence similarity 13, member A)
- Dst (dystonin)
- Dock10 (dedicator of cytokinesis 10)
- Bbx (bobby sox HMG box containing)
- Zbtb20 (zinc finger and BTB domain containing 20)
- Nlgn1 (neuroligin 1)
- Foxp2 (forkhead box P2)
- Chn2 (chimerin 2)
- Ccnd1 (cyclin D1)
- Neb (nebulin)
- Pde4b (phosphodiesterase 4B, cAMP specific)
- Myt1l (myelin transcription factor 1-like)
- Zmiz1 (zinc finger, MIZ-type containing 1)
